# protein localization to cell periphery (GO:1990778)

Organism: Caenorhabditis elegans
Source: WormEnrichr library GO Biological Process AutoRIF Predicted zscore
Set type: genes predicted for the term from their co-expression with genes already linked to it

Genes (200):
par-3, uba-1, sep-1, memi-1, ppm-1.D, ptc-1, F53F8.5, mre-11, mex-5, memi-2, egg-5, ubr-5, era-1, set-9, cpg-1, W04A8.6, icp-1, vab-1, gla-3, mex-1, B0511.12, R10E4.11, ZK688.5, daf-18, C50F2.2,
meg-2, ptr-2, sur-2, cpb-3, puf-10, oma-2, cye-1, unc-40, marc-3, wee-1.3, zyg-9, sinh-1, lin-36, larp-5, gld-1, mrp-7, T11G6.5, samp-1, F56C9.10, K12D12.5, wdr-5.3, maco-1, ced-3, uba-2, npp-9,
mask-1, pold-1, mip-2, lat-1, rga-3, dnj-5, pqn-59, F31F6.1, R05H10.3, pqn-20, npp-14, D1044.6, puf-5, ima-2, dna-2, snpc-1.2, meg-4, cgh-1, puf-11, efa-6, Y73B3A.1, npp-3, C50B6.3, C50E3.5, mut-7,
egg-4, inpp-4B, mes-4, npp-8, mip-1, dcap-2, sel-5, meg-1, sumv-1, picc-1, kin-4, mes-1, hcp-1, W06B4.1, zyg-11, apx-1, egg-6, F26G1.1, trcs-2, puf-3, ima-1, mex-6, Y56A3A.16, pgap-1, scc-1,
H04D03.2, C01F1.6, mcm-2, Y77E11A.7, lem-3, tim-1, usp28, F33E11.3, cec-10, gld-4, smc-6, rmh-1, pos-1, F41H10.3, M106.2, hmg-12, gon-14, npp-7, sup-17, zwl-1, F55A12.5, T24D1.3, Y57A10A.31, hat-1, sqv-5,
lotr-1, rcor-1, tlk-1, nasp-2, deps-1, ufd-3, egg-3, unc-71, tbc-2, acs-13, puf-6, F46B6.5, srgp-1, Y48G1C.8, R04D3.3, rbm-26, par-4, nemp-1, wago-1, xnd-1, nos-1, aka-1, pup-2, plk-1, C27D9.1,
gld-3, arid-1, gsox-1, cdc-48.1, isw-1, Y53F4B.9, sas-1, maph-1.2, hsr-9, nmy-2, ani-1, spn-4, nefr-1, crml-1, kin-18, let-711, T19B4.5, npp-10, C32D5.10, sin-3, hrpu-1, lex-1, ubxn-6, gyg-2, zif-1,
athp-1, gls-1, hpo-40, cdc-25.1, hrde-1, rict-1, fcho-1, ztf-20, let-99, pole-1, cbd-1, pod-1, glp-1, ifet-1, abi-1, oops-1, F23D12.2, C06A1.4, K09E3.7, usip-1, memi-3, orc-1, rnp-8, F45F2.10, mrp-4
